Organism: Homo sapiens
Source: miEAA, GO Annotations indirect mature

microRNAs (81):
hsa-miR-122-5p hsa-miR-3921 hsa-miR-6809-3p hsa-miR-27b-3p hsa-miR-3191-5p hsa-miR-146a-3p hsa-miR-3156-3p hsa-miR-6732-5p hsa-miR-6846-3p hsa-miR-627-3p hsa-miR-7704 hsa-miR-4755-5p hsa-miR-4689 hsa-miR-369-5p hsa-miR-5194 hsa-miR-6734-5p hsa-miR-1250-3p hsa-miR-128-3p hsa-miR-148a-5p hsa-miR-623 hsa-miR-1260b hsa-miR-4768-5p hsa-miR-141-5p hsa-miR-616-3p hsa-miR-497-3p
hsa-miR-1253 hsa-miR-27a-3p hsa-miR-548c-3p hsa-miR-335-3p hsa-miR-6875-3p hsa-miR-3928-3p hsa-miR-1304-5p hsa-miR-6738-5p hsa-miR-423-5p hsa-miR-5696 hsa-miR-204-5p hsa-miR-4329 hsa-miR-1914-3p hsa-miR-1260a hsa-miR-6832-3p hsa-miR-155-5p hsa-miR-7160-5p hsa-miR-188-3p hsa-miR-26b-5p hsa-miR-3681-3p hsa-miR-5692a hsa-miR-4653-5p hsa-miR-301b-5p hsa-miR-3978 hsa-miR-301a-5p
hsa-miR-6770-5p hsa-miR-513b-3p hsa-miR-22-5p hsa-miR-4301 hsa-miR-153-5p hsa-miR-5584-3p hsa-miR-4511 hsa-miR-6833-3p hsa-miR-4251 hsa-miR-216a-3p hsa-miR-124-5p hsa-miR-3184-5p hsa-miR-1224-5p hsa-miR-6761-5p hsa-miR-3148 hsa-miR-4645-5p hsa-miR-6858-5p hsa-miR-4673 hsa-miR-7844-5p hsa-miR-4496 hsa-miR-6798-3p hsa-miR-502-5p hsa-miR-6124 hsa-miR-664b-3p hsa-miR-211-5p
hsa-miR-3915 hsa-miR-579-3p hsa-miR-130b-5p hsa-miR-5006-3p hsa-miR-526b-5p hsa-miR-6859-3p

microRNA set: MHC class II receptor activity (GO:0032395)
